Organism: Sus scrofa
Source: Gene Ontology annotations
Aspect: cellular component
Evidence codes: IBA biological aspect of ancestor; IEA electronic annotation

Genes annotated directly (4):
- EMD (emerin): colocalizes with, IEA
- C2CD2L (C2CD2 like): located in, IEA
- ASPH (aspartate beta-hydroxylase): located in, IEA
- STIMATE (STIM activating enhancer): is active in, IBA | located in, IEA

GO term: cortical endoplasmic reticulum
A cortical network of highly dynamic tubules that are juxtaposed to the plasma membrane and undergo ring closure and tubule-branching movements.
Identifier: GO:0032541
Synonyms: cortical ER
Parent terms: is a endoplasmic reticulum tubular network; part of cell cortex
